Compound: ARECAIDINE PROPARGYL ESTER
Species: Homo sapiens
Database: Probes & Drugs

Targets (15):
- NFO: biochemical pActivity 5.2
- CHRM1 (cholinergic receptor muscarinic 1): agonist; biochemical pActivity 6.4; cellular pActivity 5.91
- THPO (thrombopoietin): biochemical pActivity 5.9
- NFKB1 (nuclear factor kappa B subunit 1): biochemical pActivity 4.65
- LMNA (lamin A/C): biochemical pActivity 8.1
- PMP22 (peripheral myelin protein 22): biochemical pActivity 4.07
- MACHR-A: biochemical pActivity 5.32
- AMPC: biochemical pActivity 4.95
- CHRM5 (cholinergic receptor muscarinic 5): cellular pActivity 6.03
- CYP2D6 (cytochrome P450 family 2 subfamily D member 6 (gene/pseudogene)): biochemical pActivity 4.65
- CHRM2 (cholinergic receptor muscarinic 2): agonist; biochemical pActivity 5.7; cellular pActivity 7.06
- LEF: biochemical pActivity 4.9
- CYP1A2 (cytochrome P450 family 1 subfamily A member 2): biochemical pActivity 4.5
- CHRM3 (cholinergic receptor muscarinic 3): agonist; biochemical pActivity 5.7; cellular pActivity 6.07
- CHRM4 (cholinergic receptor muscarinic 4): agonist; biochemical pActivity 5.9; cellular pActivity 6.01
